Set: microtubule organizing center organization
Species: Homo sapiens
Database: Harmonizome dataset GO Biological Process Annotations 2015
Description: A process that is carried out at the cellular level which results in the assembly, arrangement of constituent parts, or disassembly of a microtubule organizing center, a structure from which microtubules grow. (Gene Ontology, GO_0031023)
Link: http://amigo.geneontology.org/amigo/term/GO:0031023
Set type: biological process

Genes (65):
- KIF3B (kinesin family member 3B)
- SASS6 (SAS-6 centriolar assembly protein)
- CDK5RAP2 (CDK5 regulatory subunit associated protein 2)
- SLC16A1 (solute carrier family 16 member 1)
- CROCC (ciliary rootlet coiled-coil, rootletin)
- CEP63 (centrosomal protein 63)
- HAUS8 (HAUS augmin like complex subunit 8)
- KIF11 (kinesin family member 11)
- STIL (STIL centriolar assembly protein)
- CCP110 (centriolar coiled-coil protein 110)
- CLASP1 (cytoplasmic linker associated protein 1)
- CEP250 (centrosomal protein 250)
- CEP135 (centrosomal protein 135)
- SSX2IP (SSX family member 2 interacting protein)
- AURKA (aurora kinase A)
- HAUS7 (HAUS augmin like complex subunit 7)
- TUBE1 (tubulin epsilon 1)
- BCAS3 (BCAS3 microtubule associated cell migration factor)
- GCC2 (GRIP and coiled-coil domain containing 2)
- ROCK2 (Rho associated coiled-coil containing protein kinase 2)
- XRCC2 (X-ray repair cross complementing 2)
- BRCA1 (BRCA1 DNA repair associated)
- BRCA2 (BRCA2 DNA repair associated)
- CDK2 (cyclin dependent kinase 2)
- HAUS4 (HAUS augmin like complex subunit 4)
- NDEL1 (nudE neurodevelopment protein 1 like 1)
- FBXW5 (F-box and WD repeat domain containing 5)
- HEPACAM2 (HEPACAM family member 2)
- SGO1 (shugoshin 1)
- CNTROB (centrobin, centriole duplication and spindle assembly protein)
- OFD1 (OFD1 centriole and centriolar satellite protein)
- GADD45A (growth arrest and DNA damage inducible alpha)
- PLK4 (polo like kinase 4)
- USP33 (ubiquitin specific peptidase 33)
- CPAP (centrosome assembly and centriole elongation protein)
- HAUS3 (HAUS augmin like complex subunit 3)
- NPM1 (nucleophosmin 1)
- BRSK1 (BR serine/threonine kinase 1)
- NEK2 (NIMA related kinase 2)
- PPP1R12A (protein phosphatase 1 regulatory subunit 12A)
- HAUS1 (HAUS augmin like complex subunit 1)
- PLK1 (polo like kinase 1)
- BBS4 (Bardet-Biedl syndrome 4)
- UXT (ubiquitously expressed prefoldin like chaperone)
- CETN2 (centrin 2)
- C2CD3 (C2 domain containing 3 centriole elongation regulator)
- PCLAF (PCNA clamp associated factor)
- HAUS5 (HAUS augmin like complex subunit 5)
- NDE1 (nudE neurodevelopment protein 1)
- CDK1 (cyclin dependent kinase 1)
- CKAP5 (cytoskeleton associated protein 5)
- CEP68 (centrosomal protein 68)
- ARL2 (ARF like GTPase 2)
- CEP152 (centrosomal protein 152)
- PCM1 (pericentriolar material 1)
- CLASP2 (cytoplasmic linker associated protein 2)
- PKD2 (polycystin 2, transient receptor potential cation channel)
- PAFAH1B1 (platelet activating factor acetylhydrolase 1b regulatory subunit 1)
- HAUS6 (HAUS augmin like complex subunit 6)
- HAUS2 (HAUS augmin like complex subunit 2)
- CNTLN (centlein)
- JHY (junctional cadherin complex regulator)
- ARHGEF10 (Rho guanine nucleotide exchange factor 10)
- CHD3 (chromodomain helicase DNA binding protein 3)
- CETN3 (centrin 3)
